Transcription factor: CEBPB (CCAAT enhancer binding protein beta)
Organism: Homo sapiens
Source: UniBind robust binding sites (part 1 of 10)
Method: ChIP-seq peaks with a well-placed motif match, within 1000 bases of a transcription start site; from most of the collection's experiments

Genes with a site, most supported first (23797):
TMEM9, CUL2, HNRNPF, ENSG00000289592, RAPGEF3, RFFL, ENSG00000288932, TANK, ENSG00000224467, RBM39, ENSG00000289872, UBE2D3, ADAM28, NFIL3, ACAP3, PUSL1, GPR153, ADAMTSL4, MIR4257, IL6R, ADAR, ATF3, RSU1, LOC105376435, ENSG00000230555,
PRRG4, TALAM1, ENSG00000255606, AC087239.1, ENSG00000289928, EEF1AKMT1, NFKBIA, SHC4, EID1, MPG, AC027682.4, COTL1, ENSG00000260498, CUEDC1, ESCO1, TIMM13, BRD4, ZNF766, SLC4A1AP, AC104695.4, RNF149, MIR5696, AC074286.1, NFE2L2, AC079305.1,
TNNC2, SNX21, RUNX1-AS1, POLQ, SMIM14, SMIM14-DT, HSD17B11, LOC105377366, NIM1K, NDUFS4, TFEB, SYNCRIP, AL138916.1, PDAP1, BUD31, ERI1, CHILL1, LOC101927588, NDRG1, SMARCA2, NFX1, MRPS15, PSMB4, SNX27, SOAT1,
TLR5, AL160290.1, NUP98, PGAP2, HIPK3, PEX16, FNBP4, MALAT1, AP000769.2, PRCP, DDIAS, TNFRSF1A, AC089983.2, ENSG00000170919, SGPP1, RDH11, AC005280.2, ENSG00000285006, MIDEAS, BMF, CHAC1, SMAD6, HMG20A, PEAK1, ISG20,
LOC124903658, EIF4A1, ENSG00000264772, CD68, GAS7, AC080038.2, MRC2, LOC107985020, PYCR1, ENSG00000267174, ENSG00000230595, LOC105369167, GMCL1, RBM45, NUP35, XRCC5, GZF1, ABCG1, XBP1, LZTFL1, AC099782.2, GBE1, RPL24, ENSG00000244119, MBD4,
IFT122, CEP70, CCNL1, AC092944.1, ABLIM2, ENSG00000290015, ARHGAP24, CLGN, ETFDH, C4orf46, IRF2, IRF2-DT, AC099343.4, MRPS30, MRPS30-DT, CHD1, LOC100289230, ETF1, ENSG00000289155, SPRY4, LINC01844, HNRNPH1, PHF3, NCOA7, UTRN,
SUMF2, PTPN12, SH2B2, ENSG00000290028, TRIB1, PRRC2B, ENSG00000227589, E2F2, PAFAH2, SLC9A1, AL353622.2, STK40, ENSG00000235988, ARNT, CDC42SE1, MLLT11, ENSG00000228917, BX323046.2, AL355303.1, CAMK2G, ENSG00000289990, BEST1, WDR74, ZNHIT2, AP003068.3,
ENSG00000278952, ANKRD13D, CLPB, KCNE3, CTSC, LOC101929174, AP000926.2, C1RL-AS1, C1RL, ATP5MC2, TMBIM4, ENSG00000228144, COQ5, TPT1, AL138963.4, ENSG00000176124, PNP, PNN, PNN-AS1, MIS18BP1, ENSG00000214900, ENSG00000133961, STON2, KNL1, DTWD1,
FAM227B, TRPM7, LOC128092252, CLN6, SIAH1, RPL26, ENSG00000263809, UBB, ENSG00000266356, EIF1, HDAC5, DLX4, NARS1, RPL13A, CHMP2A, WDPCP, MDH1, MTHFD2, AC022210.2, TXNDC9, CHCHD5, COQ10B, XRN2, AL117332.1, HM13-AS1,
TPD52L2, ENSG00000290226, PMM1, NGLY1, POC1A, PDHA1P1, MBNL1, CCNG2, SCLT1, C4orf33, SCOC, ENSG00000196951, AC008875.3, CAST, LOC105377730, GFOD1, LOC105374988, MTO1, SGK1, AUTS2, ABCF2, ABCF2-H2BK1, ENSG00000248538, ELP3, AC084346.1,
KLF10, FBXO32, TMEM268, TBL1X, UBR4, RSRP1, AL031432.3, S100PBP, YARS1, TXNDC12, BTF3L4, ORC1, PRPF38A, CDCP2, CDC7, TMED5, CCDC18, LRIF1, AL360270.3, VPS45, ENSG00000285184, RPRD2, ENSG00000289466, KLHL12, COX20,
HNRNPU, BX323046.1, PSMA1, ENSG00000256206, CATSPERZ, PCF11, ENSG00000271600, DYNC2H1, ZBTB44-DT, ZBTB44, LTBR, CAPS2, HAL, ENSG00000257878, WBP4, EBPL, DLEU2, MDP1, ENSG00000260669, AL118558.3, ENSG00000289482, RNA5SP390, ENSG00000273721, AC007950.2, SPATA41,
E4F1, LCMT1, LCMT1-AS1, SEPHS2, HERPUD1, VPS9D1, MNT, PFN1, ENSG00000288750, PLEKHH3, CALCOCO2, AP002478.2, MIB1, TTC39C, TTC39C-AS1, TXNL1, WDR7, SERPINB8, LOC105372165, NDUFS7, MKNK2, TRAPPC5, TIMM44, AC010336.8, AC092067.1,
LIN37, CCDC9, AC008532.1, GREB1, UGP2, DBI, C2orf76, ASNSD1, ASDURF, ENSG00000286165, UBE2F, UBE2F-SCLY, ENSG00000274949, DDX27, CEBPB-AS1, AURKA, CSTF1, ENSG00000268858, SETD5, NISCH, SENP7, AC097105.1, RNF7, ENSG00000285558, RNA5SP146,
NCEH1, AC108667.2, KLHL24, ALG3, EEF1AKMT4, EEF1AKMT4-ECE2, ENSG00000289971, LINC02026, ACOX3, TRMT44, MED28, MED28-DT, PDS5A, TIGD2, SLC9B1, ALPK1, SLC7A11, ARL15, ENSG00000288957, HSPA9, ATOX1, G3BP1, LOC100652758, CANX, HMGB3P22,
ABT1, H2BC13, ENSG00000217862, ARMC12, ENSG00000232909, GTPBP2, MAD2L1BP, PTP4A1, AL135905.1, LOC128125822, SLC17A5, ASCC3, ENSG00000260000, ENSG00000196295, ENSG00000289059, SDHAF3, LONRF1, MED30, UBAP1, IARS1, RC3H2, RABEPK, PRDX4, KLHL15, EIF2S3,
CLIC4, EPB41, NRDC, TUT4, SLC35D1, ARL5AP3, DIRAS3, H2AC20, H2BC21, BOLA1, H2AC21, GON4L, MAP3K8, ENSG00000289874, SFTPD, FAS, SLC25A28, ENSG00000260475, AC124276.1, COMMD9, B3GAT3, CASP4, HMBS, ETV6, ENSG00000273015,
PRR13, ENSG00000257379, TARBP2, MAP3K12, MMP19, MYL6, MYL6B-AS1, TSFM, SLC16A7, RAB3IP, ENSG00000276089, LIG4, ABHD13, PSMB5, LINC03033, LINC01303, CIPC, ENSG00000259164, TTC7B-AS2, CCNK, SETD3, UBE2I, AC120498.9, TXNDC11, ACD,
PARD6A, SPECC1, SMG8, ENGASE, TGIF1, RAB3D, TMEM205, CCDC159, DMAC2, MYPOP, MIR3191, RNU6-939P, ATP6V1E2, RHOQ, FBXO48, APLF, AC062037.3, PAX8, DHRS9, PPIG, CFLAR, IDH1, IDH1-AS1, HDLBP, SEPTIN2,
ZCCHC3, RRBP1, SLPI, ENSG00000236352, ADRM1, HDAC11, HDAC11-AS1, AC099541.1, SLC35A5, ATG3, EAF2, IQCB1, ENSG00000279320, TTC14, BCL6, ENSG00000289331, ENSG00000290021, IL1RAP, CXCL2, ENSG00000289241, ENSG00000145391, RPS3A, AC084871.1, AC008875.1, PARP8,
ENSG00000289056, ZBED3, ZBED3-AS1, PDE8B, LMNB1, LMNB1-DT, LARP1, ENSG00000289170, MGAT1, HMGN4, LINC02569, EEF1A1, ENSG00000218180, ENSG00000290029, PDE7B-AS1, DAGLB, MATCAP2, GRB10, AC027644.3, STMP1, ZC3HAV1, DCTN6, DCTN6-DT, PTENP1, PTENP1-AS,
ODF2, TBC1D13, LINC01503, SEC16A, CASK, LONRF3, DKC1, ISG15, HES4, AGTRAP, CASP9, EMC1-AS1, NDUFS5, ENSG00000237352, LOC105378831, AHCYL1, TDRD10, SHE, SYT11, ATF6, ATF6-DT, REN, H3-4, LINC01736, PDSS1,
SELENOOLP, ENSG00000279212, CISD1, ENSG00000289834, GOT1, GOT1-DT, SLF2, AL138762.1, CTR9, NCR3LG1, AC124798.2, FAM111A, PATL1, FADS1, FADS2, ENSG00000289058, RASGRP2, ENSG00000279243, AP000769.6, DCUN1D5, RBM7, C11orf71, ENSG00000255663, PHLDB1, SLC38A2,
SLC38A2-AS1, STAT6, DDIT3, TSPAN31, LINC01619, RNASE4, ENSG00000259171, PCNX4, PCNX4-DT, SLTM, C15orf61, IQCH-AS1, MYO9A, SENP8, FAM219B, COQ7, COQ7-DT, LYRM1, DCUN1D3, ERI2, PER1, MFAP4, Y_RNA, BRCA1, NBR2,
RAB37, CYGB, AC015802.5, P4HB, DTNA, ENSG00000279629, C18orf32, AC100778.3, MIR1539, POLI, ENSG00000277324, DHPS, ENSG00000285589, SDHAF1, TMEM91, ENSG00000255730, IRF2BP1, RMDN2, PREPL, CAMKMT, PCBP1-AS1, PCBP1, EIF2AK3, RPIA, RNU4ATAC,
ENSG00000265451, AC008063.2, CHEK2, HMOX1, ATG7, AC096920.1, ALDH1L1-AS1, RAB7A, TTC14-DT, LINC02945, METTL14, METTL14-DT, RAB33B, RAB33B-AS1, TARS1, ENSG00000249572, TMEM267, AC114956.3, ENSG00000250362, ZMAT2, ENSG00000277568, PDLIM7, ABHD16A, LOC105375070, SCAT8,
SLC35A1, MTHFD1L, ENSG00000226445, ANLN, RNU6-313P, HBP1, ENSG00000214106, ENTPD4, ENSG00000253390, HGSNAT, CSPP1, RNA5SP269, CFAP418, HAUS6, IFT74, IFT74-AS1, TRMT10B, SECISBP2, RPL31P43, ASTN2-AS1, P2RY8, MORF4L2, ENSG00000231154, NADK, TMEM222,
SESN2, MIR6732, LOC100128362, AL391730.2, NSUN4, PGM1, ROR1-AS1, ENSG00000251484, STRIP1, RNVU1-21, MIR5087, DUSP23, DENND1B, MDM4, ASB13, SKIDA1, ARHGAP21, YME1L1, MASTL, PPIF, OLMALINC, ENSG00000289301, PDCD4, ENSG00000203497, COX6CP5,
CNOT12, AP000781.1, INCENP, AP002793.1, CD9, NAB2, LOC128125814, N4BP2L2, AL137060.3, RAB20, PIP4P1, TNFAIP2, ENSG00000289917, OIP5, NUSAP1, AFG2B, RSL24D1, APOLTP, AKTIP, ANKRD11, SNORD118, Metazoa_SRP, SLC16A5, ENSG00000262001, NEDD4L,
AC021594.2, ZNF14, PLEKHG2, ZNF221, ENSG00000278999, RUVBL2, AC017002.6, TNFAIP6, PDK1, ENSG00000225205, AC079305.3, HNRNPA3, MIR4444-1, STAT1, TOP1, CYP24A1, AZI2, ARIH2, ARIH2OS, IMPDH2, AC137630.3, BSN, BSN-DT, TM4SF4, SEC62,
FHL1P1, PHC3, DNAJB11, TBCCD1, AC095057.2, TMEM33, ENSG00000249771, ERVMER34-1, LOC107986281, COX18, FAM241A, JADE1, CYSTM1, MAML1, FLOT1, ENSG00000272273, WHR1, DXO, ENSG00000272476, ZBTB24, WASF1, CDC40, LINC02518, AKAP7, TNRC18,
ENSG00000290091, HERPUD2, HERPUD2-AS1, ABHD11, CLDN12, ENSG00000273299, LINC-PINT, ZNF706, PCAT2, TOMM5, ENSG00000256966, RNU6-1013P, NIBAN2, ENSG00000196205, PHPT1, ENSG00000288873, OTUD5, ENSG00000288908, OGT, PGK1, ALG13, SLC25A33, RNU6-514P, RNU6-135P, LINC01359,
AL357078.2, LMO4, ABCD3, LOC105378895, FMO4, PPP1R15B, ENSG00000288934, RNU5A-8P, DRC8, DDX21, SPOCK2, DDIT4, DDIT4-AS1, RNA5SP321, ELOVL3, CARS1, AC108448.3, ALKBH3-AS1, AC087521.3, NEAT1, ALDH3B1, POLD3, ALG8, KCTD21-AS1, CCDC90B,
ENSG00000255234, TAF1D, BKGD, ENSG00000284057, CRYAB, BHLHE41, AC022509.3, SLC38A1, ZNF641, AC090115.1, ARHGAP9, MARS1, BTG1, ENSG00000245904, SOCS2, SOCS2-AS1, DRAM1, SLC7A1, ENSG00000287481, RN7SL2, AL627171.1, ENSG00000282885, ISL2, SKIC8, AC090607.5,
PSMB3, RPL23, SNORA21, THRA, STAT3, ABCC3, CCDC47, DDX42, NOL11, FDXR, SNHG16, AC015802.4, USP36, TCF3, NFIC, CHAF1A, ENSG00000267598, SUGP2, ARMC6, ENSG00000236807, LOC124900431, GYS1, LINC01376, MIR4757, DPY30,
ENSG00000288937, SESTD1, ENSG00000290905, EIF2S2, ENSG00000289445, LINC01671, ENSG00000287236, RPS19BP1, CIDECP1, MLH1, EPM2AIP1, DNASE1L3, PTPRG, NFKBIZ, CSTA, MRPL3, LOC105374114, ENSG00000288700, XRN1, RPL37P14, GPAT3, AFF1, ENSG00000284968, C4orf36, SMARCAD1,
SMARCAD1-DT, ENSG00000243280, AC112236.2, TRAPPC11, RWDD4, ANXA2R-AS1, SREK1, AC025442.1, BDP1, MCTP1, RNF44, H4C4, ZFAND3, PHIP, AL356776.2, CEP162, VNN3P, CREB5, GARS1, LOC124900256, ADAM9, FNTA, ZBTB10, C9orf72, KIF27,
SNX12, ZMAT1, SNORA73B, TAF12, AL360012.1, RNU11, USP1, MIER1, PALMD, PHGDH, MCL1, LOC107985203, TSEN15, PTGS2, ENSG00000273129, C4BPA, LNCATV, HACD1, AC022387.2, TRUB1, TCN1, MARK2, P4HA3, ANKRD42, WNK1,
MIR200CHG, SLC2A14, ENSG00000290484, NECAP1, APOLD1, LOC100419293, ITGA7, INHBE, ZC3H11D, TXNRD1-AS1, WSB2, ZCCHC8, AC127002.2, ARHGEF7, AL049839.3, AL356017.1, SLC25A29, LINC02352, GCHFR, RPL13, RPL23A, SLC16A3, ENSG00000267101, TRIP10, LOC124904642,
LOC124904643, CEBPG, IGFLR1, PPP6R1, AC012065.1, ENSG00000235497, HEATR5B, GPATCH11, PUS10, PEX13, MEIS1, IWS1, DLX1, RNU6-563P, RNF114, IGLVV-66, EP300, MIR1281, EGOT, ENSG00000228242, ENSG00000290044, ACOX2, GNB4, RPL29P34, AC117469.1,
CLCN3, PRLR, GPX8, GIN1, PPIP5K2, SEC24A, TMCO6, AFAP1L1, SNORD96A, ENSG00000291336, HCG20, TUBE1, FAM229B, ULBP1, AC005162.2, OGDH, H2AZ2, TRIM56, WASL, WASL-DT, MEST, ZNF767P, FAM167A, RBPMS, RBPMS-AS1,
TM2D2, OSGIN2, RNU6-925P, NSMCE2, WASHC5, TRPM6, UBQLN1, UBQLN1-AS1, ANP32B, SLC25A25, RALGDS, CLCN4, TBC1D25, INPP5B, CTH, MIR760, S100A12, HDGF, MAEL, AL390718.1, ENSG00000214796, PYCR2, ENSG00000255835, MLLT10, GHITM,
ITPRIP, NR1H3, ALKBH8, CHEK1, ENSG00000288907, BCAT1, ENSG00000255921, STK38L, ALG10, ENSG00000258026, PTPN11, ENSG00000279071, HNRNPC, PRMT5, PRMT5-DT, LOC105370777, AC105137.2, AP3B2, NR2F2-AS1, AC009088.1, TSNAXIP1, RANBP10, ATXN1L, MON1B, MAP1LC3B,
FLOT2, AC024267.6, TANC2, AC005972.3, MILR1, ENSG00000264116, KEAP1, FTL, C19orf48P, ANKRD53, ZNF638, DGUOK, SH2D6, KDM3A, CHST10, ENSG00000281162, ENSG00000289167, LINC01960, DDRGK1, CASS4, ENSG00000275437, SYNGR1, PRR5, PRR5-ARHGAP8, ZCWPW2,
FLNB, ANAPC13, CEP63, SLC33A1, ENSG00000284952, LOC105374174, AC061708.1, LOC105374308, AC128709.3, LINC02265, ADH5, LOC100507053, PLRG1, MYO10, ENSG00000280104, NR3C1, SYNPO, RNF145, AC134043.2, HMMR, NUDCD2, LINC01366, SERPINB1, H2BC4, UBE2J1,
FYN, FYN-DT, ENSG00000217404, HBS1L, LOC124901405, MAP3K5, IFNGR1, LOC102723690, RPA3, GGCT, AC005096.1, TMEM168, RNF19A, SACK1A, ENSG00000253258, PSAT1, RRAGB, DANT2, ENSG00000235084, ENSG00000237301, ATP5IF1, RNU5E-6P, BCAR3, AL049796.1, DTL,
INTS7, DEGS1, LRMDA, RPS24, PTEN, IFIT1, ENSG00000278752, CALCB, RPS6KB2, ZC3H12C, RNU7-187P, DDX6, AP004609.3, FGD4, CTDSP2, AC083809.1, DUSP6, AC010201.3, RN7SL741P, RPL21, ENSG00000234772, ENSG00000275294, FNTB, SPPL2A, AC087612.1,
ENSG00000289992, AC079322.1, SEC11A, POLG, POLG-DT, TICRR, LINC00921, ENSG00000290183, MIR548H2, IST1, SPICP3, AC138207.4, AATF, KCTD2, ATP5PD, MAFG, RPRD1A, SKA1, DNM2, MIR638, TECR, DNAJB1, MIR639, OCEL1, FFAR3,
ZNF230, ZNF230-DT, TRAPPC6A, BLOC1S3, ZNF114, ENSG00000268186, DBP, SEC1P, SLC5A6, ATRAID, YPEL5, ENSG00000289727, SPRED2, ENSG00000287628, NIFK, LOC105373682, AC122136.1, MRPL44, TMEM97P1, TRPM2, JAGN1, QTRT2, CCDC191, FSTL1, TPRA1,
PPARGC1A, COQ2, TRMT10A, PPP3CA, SUB1, PDE4D, GGCTP1, UBLCP1, ENSG00000288764, LINC01411, AL160400.1, SRSF3, ENSG00000229862, RWDD1, ENSG00000289304, HIVEP2, OSTCP1, PSMB1, ENSG00000289109, PRR15, ENSG00000223813, STEAP4, TMEM140, ENSG00000289470, DEFB1,
DPYSL2, EIF4EBP1, LYN, STAU2, HAS2-AS1, ATAD2, ENSG00000228132, AL359710.1, PHF19, MIR181A2HG, AL592164.2, RNF113A, NDUFA1, AL139246.4, AL354956.1, NFIA, AC118469.2, TRIM33, POGZ, KCNK1, ENSG00000289305, NUDT5, AC010997.2, CCDC186, MIR2110,
ENSG00000289568, EHF, ENSG00000255539, DHCR7, MSANTD4, LRRC23, ENSG00000279865, SPX, PCBP2, RNF41, GLIPR1, RAN, TEX26-AS2, DHRS12, ENSG00000231856, ENSG00000151327, ENSG00000259717, LOC105370906, ENSG00000284685, ARMC5, AC026471.1, ENSG00000260851, USP43, AC118755.2, ZSWIM7,
SREBF1, SPOP, AC103987.2, RIOK3, REEP6, PCSK4, FUT3, RNU6-634P, HOXD11, SIGLEC1, AL133396.2, TRPC4AP, LOC107985532, MIR301B, ENSG00000288926, SACM1L, ENSG00000230530, ABHD6, RUVBL1, SLC49A3, SLC2A9-AS1, ENSG00000250815, CLOCK, CAMK2D, TRIM2,
NADK2, AC010251.1, MIR4645, NQO2-AS1, NQO2, LINC00240, ENSG00000287966, PPARD, TRMT11, STXBP5-AS1, IGF2R, LAMTOR4, ENSG00000288976, IFRD1, LOC128031837, ENSG00000288640, FBXO16, STAU2-AS1, ENSG00000254182, EXT1, MAL2, GSDMC, LURAP1L-AS1, CCDC171, ENSG00000230729,
SET, CARD9, ENSG00000289701, HMGN2, MTF1, FOXJ3, RPSAP65, C1orf141, AL353651.1, RPS27AP6, HAX1, GBA1, ATP1B1, AL513314.1, ENSG00000272195, TET1, SUPV3L1, NT5C2, CTSD, C11orf42, SBF2, RCN1, TTC9C, HNRNPUL2, HNRNPUL2-BSCL2,
RAB30, KBTBD3, AASDHPPT, ENSG00000254638, DRC12, VAMP1, FAM234B, EPS8, RASSF8, RASSF8-AS1, TMBIM6, MBD6, RASSF9, NUDT4, ENSG00000257252, VPS29, OGFOD2, ABCB9, ENSG00000256028, AC079949.3, PARP4, ENSG00000215483, KLF5, ERCC5, TNFSF13B,
HAUS4, MIR4707, THTPA, SOS2, RPL12P7, AL133313.1, GOLGA5, MIR345, FANCI, CHD2, AC092140.1, MT1F, ENSG00000260860, DDX19B, RNA5SP442, CFD, GADD45B, ILF3-DT, TPM4, ZFP36L2, SPR, HNMT, BAZ2B-AS1, NOP58, FN1,
ENSG00000230695, PARD6B, ZNF217, SETD4, ENSG00000236677, ENSG00000227702, RPL4P6, MKRN2, RARB, LOC124906232, LINC00877, ALCAM, NCK1, RARRES1, LOC100287290, LINC02015, LINC02028, FAM86EP, ENSG00000253917, RPL34, RPL34-DT, ENSG00000250938, ENSG00000288637, MEF2C, SLC23A1,
ARAP3, ENSG00000289478, GM2A, RACK1, TMEM14C, ITPR3, PGC, ENSG00000236591, SRI, PNMA2, LYPLA1, ASPH, TZMP1, RNU4ATAC11P, NOTCH1, ENSG00000238123, VBP1, DNAJC11, STPG1, GPBP1L1, TMEM69, TAL1, EPS15, VAV3, CSDE1,
PDZK1, MIR6077, RNVU1-2, LYSMD1, RPS27, RABIF, ENSG00000221571, LOC124900455, HHIPL2, MRPL55, SLC35F3, OPN3, CHML, AL133390.1, ADSS2, ENSG00000291045, FFAR4, ENSG00000288757, DENND2B, ENSG00000254791, ATL3, ESRRA, RBM4, PAK1, AP003680.1,
CPM, CPSF6, TSPAN8, ENSG00000257097, NRL, DCAF11, SEC23A, SEC23A-AS1, JDP2, ENSG00000259319, SNW1, SLIRP-OT1, NIPA2, TCF12, ENSG00000245750, PRC1-AS1, FAM234A, MPHOSPH10P1, ADGRG3, SLC7A6, SLC43A2, RARA, ENSG00000267446, PSMD12, ENSG00000266858,
HOOK2, ENSG00000289333, ZNF575, ZNF460, ZNF460-AS1, ZNF547, TRAPPC2B, ENSG00000268133, LINC01126, NRXN1, CCNT2, ENSG00000224043, SLC25A12, PNKD, PCNA, CDS2, PLTP, IFNAR1, ENSG00000289238, THUMPD3-AS1, AC090948.2, NKIRAS1, NR1D2, LOC102724877, FGFRL1,
ANK2, INTU, ENSG00000271980, AC008964.1, ENSG00000289540, PDE4D-AS1, LARS1, AC091979.2, PWWP2A, ENSG00000290062, TDP2, ACOT13, TREM1, TRAF3IP2, ENSG00000229017, ADAP1, FBXL13, ARMC10, RHEB, ENSG00000254064, UBR5, ENSG00000289050, ST3GAL1, ENSG00000261220, FOCAD,
SPIN1, LOC124902204, MOSPD2, FANCB, NDUFB11, RBM10, FTX, CETN2, NSDHL, PAQR7, CDKN2C, FAF1, ENSG00000253047, RPS10P6, GS1-204I12.4, LINC01132, RYR2, FAM107B, HK1, ANKRD1, MORN4, ENSG00000290651, ANO3, PGM2L1, AP001372.1,
AP001085.1, MIR548AL, YAP1, CCDC91, AC022364.1, LINC00941, SP1, BLOC1S1, ENSG00000258311, XPOT, METTL25, CCDC59, AC010205.1, SLC7A7, LTB4R, MIA2, ZBTB25, ZBTB1, ENSG00000289626, ACTN1, FMN1, FBXO22, NAA60, ENSG00000263212, TFAP4,
UBALD1, AC005632.3, ENSG00000279591, LINC03146, CCR7, SP2, ENSG00000264920, KCNJ2, MIF4GD, MIF4GD-DT, WBP2, TIMP2, FUT5, C3, BST2, BISPR, PLD3, BLVRB, NR1H2, KMT5C, AC020922.4, ZNF548, ENSG00000269533, STAT4-AS1, SPATS2L,
AC083900.1, RNU1-93P, HDAC4, HDAC4-AS1, AL050403.2, ZFAS1, SNORD12C, SNORD12B, ENSG00000274760, ENSG00000277967, DPM1, MOCS3, GNAS, MICAL3, PPM1F, LARS2, MAP4, MON1A, ENSG00000280422, DENND6A, DENND6A-DT, ST3GAL6, SIAH2, ENSG00000289005, SOX2-OT,
RBPJ, ENSG00000248740, DAP, DAP-DT, PELO, ITGA1, ENSG00000251682, XRCC4, TMEM167A, MARCHF3, MIR378A, LOC102546299, ENSG00000246334, PRR7, ENSG00000230438, SERPINB9, AL121970.1, AIG1, AC006483.2, CYCS, MRPS24, LUC7L2, ENSG00000288997, VPS37A, CNOT7,
AC013701.2, SPATA31G1, ANXA1, DAPK1-IT1, NINJ1, FPGS, AL391056.2, KDM6A, MAGT1, ENSG00000227959, LINC00339, LINC01635, ENSG00000289694, LINC01144, ITGB3BP, EFCAB7, SPATA1, GNG5, ENSG00000163156, ENSG00000287839, POGK, FASLG, TNFSF4, RGS2-AS1, ACTG1P25,
ENSG00000291234, AC092803.1, AC092803.4, ENSG00000227925, RBM34, ENSG00000289114, LOC105378305, ADK, PANK1, USP47, PRMT3, ENSG00000255073, PRDX5, ENSG00000250105, CTTN, FXYD2, MIR3649, ENSG00000277705, AC078962.3, CHPT1, ZNF268, LINC00572, AL353660.1, ENSG00000290808, PCK2,
AKAP5, SMOC1, ENSG00000258793, AC023906.3, ENSG00000279235, C16orf89, ENSG00000261759, ENSG00000280211, CNOT1, APRT, CYB5D1, NAA38, IGFBP4, LSM12, TMUB2, AC015936.2, SMIM5, ENOSF1, PTPRM, GNAL, AP005137.2, CYB5A, AC090398.2, ELANE, ZBTB7A,
LINC00662, LSM14A, ZNF181, AC020910.5, ENSG00000187534, HSPBP1, ID2, RTN4, AC073263.2, VAMP5, RBM43, ENSG00000229647, TMBIM1, RNU6-917P, LINC01270, ENSG00000224086, Z93930.3, ENSG00000273272, ENSG00000289947, KLHDC7B-DT, PPARG, PLXNB1, FILIP1L, U2SURP, U2SURP-AS1,
PLOD2, AC125613.1, NMRAL2P, LIAS, RPL9, RHOH, SYNPO2, SH3RF1, HSD17B4, AL021918.3, CCND3, BEND6, ENSG00000234147, SRP72P2, MRPL18, TCP1, AC092428.1, ENSG00000244167, LOC105375170, HOXA5, FKBP9, ASNS, SSBP1, WEE2-AS1, TPK1,
CSGALNACT1, AC124067.4, AC087623.3, AC087518.1, RPS20, SNORD54, ENSG00000253603, LINC02849, PIP4P2, ZHX2, AC016405.2, ENSG00000272384, NFIB, TOPORS, ENSG00000288684, SLC27A4, ENSG00000204055, ENSG00000289959, GRIPAP1, MSN, ENSG00000289870, ERRFI1, ENO1, ENO1-AS1, RPS6KA1,
OSCP1, B4GALT2, TESK2, ENSG00000288208, MPZL1, ENSG00000228067, LOC102723834, ENSG00000258082, LINC01348, ENSG00000224727, RN7SKP241, APBB1IP, ENSG00000272387, ARID5B, GLUD1, ENTPD1-AS1, PHF21A, NXF1, COX8A, ENSG00000256100, TENM4-AS1, RAB30-DT, SLC36A4, ANGPTL5, TEX12,
RN7SL69P, HEBP1, HTR7P1, AC023790.2, MGST1, ENSG00000250166, LOC124900322, SHMT2, AC137834.2, RAD9B, ENSG00000278993, RSRC2, SMIM2-AS1, CIDEB, ENSG00000180189, AL139021.1, FCF1, AREL1, NIPA1, ENSG00000273674, LIPC, TLN2, USP3, MAP2K1, ADPGK,
ENSG00000288592, RN7SL346P, NSMCE1, NSMCE1-DT, CDIPT, AC120114.2, CDIPTOSP, DCTPP1, AC116348.3, MATCAP1, AARS1, MSL1, RNA5SP441, AC004231.3, ENSG00000253102, ENSG00000227036, TTYH2, MGC16275, SEPTIN9, VPS4B, LONP1, NDUFA11, ENSG00000267740, ZNF414, AP1M1,
AC020911.3, KLF2-DT, SPTBN4, FOSB, SLC1A5, BRSK1, RPS5, MIR4754, RPS13P4, LOC105374378, SLC8A1, LOC101929667, LGALSL, ENSG00000223935, MOGS, AC005041.5, TSN, LRP1B, GORASP2, SGO2, TRIB3, FAM110A, AL078587.2, AC090953.2, UBE2E2,
ENSG00000214289, ENSG00000197099, CXCL8, RASGEF1B, LIN54, LARP7, AHRR, CCT5, ATPSCKMT, OSMR, ENSG00000249740, ARRDC3, LYRM7, ATP6V0E1, NHP2, ENSG00000289726, TRIM38, H2BC12, MIR3143, H2AC12, BYSL, MED20, ENSG00000288721, C6orf132, LOC124901508,
PRDM1, PEX3, ENSG00000289851, ARID1B, ENSG00000270419, ENSG00000230658, ENSG00000253552, ENSG00000289177, GTF2IRD1P1, NSUN5, PMPCB, FMC1, FMC1-LUC7L2, XRCC2, RNF32-AS1, MIR3926-1, MIR3926-2, SLC39A14, NDUFB6, LOC730098, AL162231.2, ENSG00000261215, ENSG00000287287, AL133410.1, ZNF510,
ENSG00000232486, RAD23B, ENSG00000232896, AL138895.1, ENSG00000289000, RHOXF1P1, LOC105376805, KDM4A, ENSG00000284989, S100A9, EFNA1, AIM2, DDX59, DDX59-AS1, GOLT1A, RAB7B, AGT, AL357833.1, EPC1, ENSG00000233825, CCNY, ENSG00000271335, ENSG00000279406, ABLIM1, FBXO3,
LINC02722, ZFP91, ENSG00000278050, ENSG00000278144, ENSG00000289259, TRIM29, RPS20P29, AC078814.1, ENSG00000236333, KNTC1, OBI1, CCNB1IP1, GCH1, SQOR, POLR2M, ADPGK-AS1, CHSY1, PPL, NUPR1, MMP2, AP2B1, ENSG00000267340, NBR1, ENSG00000267002, ASB16-AS1,
PLEKHM1, SUMO2, CBX4, CIRBP, MIR6789, PLEKHJ1, APBA3, MRPL54, EEF2, VMAC, ENSG00000267314, ENSG00000239210, PPP1R15A, DNAAF3, LOC124904795, LCLAT1, PCGF1, LIMS1, R3HDM1, PKP4-AS1, AC007679.1, LINC01433, AHCY, LOC100131496, ENSG00000288555,
OSM, ENSG00000236054, APOL6, SREBF2, PACSIN2, ENSG00000287774, CAMP, CELSR3, ENSG00000228350, ZBTB20, LINC00880, PTX3, EHHADH, MIR5588, BCL6-AS1, TFRC, AC139887.1, LOC101928893, PRKG2-AS1, MANBA, CCNA2, PRMT9, TMEM154, WWC2, WWC2-AS2,
ANXA2R, AC008572.1, WDR36, CSNK1G3, ENSG00000288766, RPL35AP17, ENSG00000239602, ENSG00000223908, ENSG00000279821, AL138831.2, ENSG00000288904, LOC105374971, ZNF391, H2BC15, H2AC15, ENSG00000289637, USP49, RN7SL580P, TENT5A, RNU6-653P, PPIL4, ENSG00000216621, RNU6-1247P, QKI, FBXL18,
CRPPA, AC006482.1, KLHL7, SNHG15, LINC03006, AC008264.2, SLC7A2, MRPL15, CSMD3, AC055788.1, BNC2-AS1, AGTPBP1, LINC02843, ZNF169, GSN, PHF8, NXT2, CUL4B, MCTS1, RBMX, ENSG00000226166, LOC107985101, LOC124904808, AL445928.2, LOC101928718,
DDX20, BCAS2, ENSA, LOC112268239, S100A8, S100A6, PRDX6-AS1, PRDX6, RGS18, NFASC, LINC02817, PBLD, HTR7, GPAM, ATE1, SLC67A1, IRAG1-AS1, CELF1, AP003068.1, SMIM38, ENSG00000276179, NNMT, PRDM10, PRDM10-DT, ENSG00000255790,
FAM186A, ENSG00000279925, RNU4-1, P2RX4, LINC00297, ALOX5AP, AL445647.1, EXOC3L4, RPAP1, TIPE3, LINC00926, RPL21P14, MIR4512, SNAPC5, ENSG00000259215, ENSG00000279719, WHAMM, ENSG00000259275, LINC00254, ENSG00000289722, CWC25, MIR4727, QTGAL, SF3A2, SGTA,
ECSIT, SCGB2B2, LOC105369165, EXOC6B, SUCLG1, ENSG00000289076, IL1B, CHN1, ZNF804A, LOC105373780, AC005540.1, SGPP2, RHBDD1, ENSG00000290086, CCL20, KCNE1, IL17RA, CECR2, KIAA0930, IP6K2, PIK3CB, CP, KIAA0232, RBM47, WDFY3,
WDFY3-AS2, SMAD1, AC106865.2, RAPGEF2, MTRR, FASTKD3, LIFR-AS1, IL31RA, JMY, FEM1C, ENSG00000249738, TMEM14B, TMEM14B-DT, ENSG00000272162, H4C3, SCAND3, MICA, ENSG00000288587, ILRUN, ATG5, SNX3, ENSG00000286562, GPR146, IL6, ENSG00000272693,
DMTF1, AC003991.1, CALD1, AGK-DT, AGK, GALNT11, FGL1, MIR4470, ENSG00000254275, PLPP6, CD274, TMC1, MSANTD3, AL513122.2, CCNL2, LINC02766, SMPDL3B, ENSG00000229167, TINAGL1, OOSP1P1, MAST2, KANK4, PDE4B, GBP2, ENSG00000198857,
AC245100.1, LOC124904686, AXDND1, CCSAP, AL161640.1, ENSG00000289299, HNRNPH3, AL133330.1, LDLRAD3, C11orf86, KDM2A, ARHGEF17, FZD4, FZD4-DT, AP000943.1, ENSG00000255666, ATP5MG, ENSG00000285827, GAPDH, PDE3A, PYROXD1, PTHLH, EIF4B, RILPL2, TMED2,
ENSG00000247373, SLC46A3, AL138963.1, AL354811.2, PPP2R3C, AL049775.2, AL049775.3, ENSG00000258404, RN7SL546P, ENSG00000262728, ARHGAP11A-SCG5, CCDC9B, RPS13P8, ENSG00000279683, AC026401.1, CEP20, MOSMO, AC092119.3, CHD9NB, ENSG00000260537, PHLPP2, AC009097.4, ENSG00000279907, CDT1, LINC02093,
USP22, ODAD4, LOC124904154, SMARCD2, LOC124900398, ABCA8, MAP2K6, DLGAP1-AS3, TUBB6, ENSG00000289543, ZNF302, ENSG00000279329, ENSG00000267786, GRWD1, TBC1D17, AKT1S1, ENSG00000275381, REV1, ZRANB3, ENSG00000237298, AC093911.1, CASP8, RPL9P14, KANSL1L, AC006994.2,
MKKS, LOC128706666, ENSG00000241721, PDXK, MIF, RNF185, MIR3928, LINC00229, TYMP, POLE4P1, ENSG00000239445, PHLDB2, SLC9C1, RPN1, EIF5A2, FRAS1, AC004053.1, MAD2L1, TMEM184C, ENSG00000251298, FHIP1A, FGG, CENPU, AMACR, ENSG00000289791,
RPL37, MAST4, ENSG00000280187, CENPH, PITX1-AS1, ARHGAP26, C5orf46, CSNK1A1, HAVCR1, ENSG00000253520, NFKBIL1, ATP6V1G2, ATP6V1G2-DDX39B, CLIC1, AGER, ENSG00000228624, TRAPPC3L, CALHM5, PACRG, PRKN, LINC03014, LINC03015, SCIN, ENSG00000285592, IL6-AS1,
STX1A, RN7SL265P, SEMA3C, DMTF1-AS1, MCM7, AP4M1, AC005072.1, ENSG00000289418, PTK2B, AC111149.2, LOC105375924, OTUD6B, OTUD6B-AS1, UQCRB, UQCRB-AS1, STK3, SYBU, SLC45A4, POLE3, C9orf43, LOC105376292, SH3KBP1, RP2, KDM5C, UBQLN2,
JPX, ENSG00000274430, ENSG00000276784, UPRT, ABCB7, C1orf174, LINC01134, PER3, ENSG00000232208, PRDX1, NFIA-AS1, CTBS, ENSG00000284882, DPH5, DPH5-DT, RNU6-792P, LINC00869, PBX1, DARS2, CENPL, RABGAP1L, RGL1, TRAF3IP3, LINC02608, ANGEL2,
LOC101927143, H2BC27P, SPRTN, SEPHS1, ENSG00000289585, CDNF, HSPA14, MSANTD7, ENSG00000237797, RNU6-193P, ANK3, ANKRD2, ENSG00000271343, ZNF215, DDB2, STARD10, EED, ENSG00000288789, MIR100HG, ADAMTS15, PPFIBP1, CPNE8, PUS7L, IRAK4, SLC11A2,
NR4A1, ENSG00000257808, AC073530.1, CORO1C, ALDH2, MIR4472-2, HCAR2, ENSG00000280138, BRCA2, ZAR1L, ENSG00000289010, ATP6V1D, EIF2S1, LINC02288, NSMCE3, AC013652.2, SMAD3, GDPGP1, CIB1, ENSG00000284626, WDR59, NF1, ENSG00000265118, CACNB1, CDK5RAP3,
ATP5MC1, ENSG00000256826, ENSG00000263460, MCOLN1, ILF3, SWSAP1, AC024575.1, YIF1B, PAF1, MED29, C19orf47, HNRNPUL1, PPP5C, KLK10, GTF3C2, GTF3C2-AS2, SPAST, ENSG00000276229, ENSG00000277809, STAMBP, ST3GAL5, UNC50, COA5, ENSG00000290902, ITPRID2,
EFHD1, AGAP1-IT1, ENSG00000236542, TTLL9, DYNLRB1, FER1L4, NCOA5, C21orf58, RPL8P5, KLHL25P1, GPX1, COL8A1, ZBTB11, ZBTB11-AS1, ENSG00000244286, ATP2C1, ATP5MGP3, SLC25A4, LINC02212, C5orf22, ENSG00000287367, LINC02863, FOXF2, MIR6720, GCLC,
COL12A1, LINC02532, ENPP3, LINC02577, ENSG00000289434, ENSG00000239944, UBE2V2, PARAIL, BRD10, MIR4665, GLDC, AL807757.2, ENSG00000289285, CA5BP1, SPEN, ENSG00000231978, GALE, SPATA6, LOC105378842, C1orf226, DNM3, LPGAT1, LPGAT1-AS1, ENSG00000233626, SMYD2,
ENSG00000229016, ENSG00000233018, CNST, AL513128.3, ENSG00000232342, KIF20B, AL157400.3, TM9SF3, PI4K2A, PCGF6, AC044839.2, AMBRA1, AP000879.2, TSKU, CCDC82, JRKL, LINC02098, OLR1, ENSG00000289229, COXFA4L2, AC011601.1, RNU4-41P, SLC25A3, AC084398.2, AC131159.1,
RNY4P9, DNAJC3, DNAJC3-DT, UGGT2, ADPRHL1, DHRS4-AS1, GMPR2, NEDD8, NEDD8-MDP1, PRORP, ENSG00000258790, AC004817.3, AC005280.1, INF2, ENSG00000280396, TEX9, IL16, ENSG00000259661, PRC1, AC106028.2, AC106028.4, ENSG00000259702, CARHSP1, CARHSP1-DT, LONP2
